Organism: Saccharomyces cerevisiae S288C
Source: Gene Ontology annotations
Aspect: molecular function
Evidence codes: IGI genetic interaction; IMP mutant phenotype

Genes annotated directly (1):
- THI7: enables, IMP PMID:9235906; IGI with THI4 PMID:9358046; IMP PMID:9358046

Further genes annotated to more specific terms (1):
TPC1

GO term: thiamine transmembrane transporter activity
Enables the transfer of thiamine from one side of a membrane to the other. Thiamine is vitamin B1, a water soluble vitamin present in fresh vegetables and meats, especially liver.
Identifier: GO:0015234
Synonyms: thiamin permease activity; thiamin transmembrane transporter activity; thiamine permease activity; vitamin B1 transporter activity
Parent terms: is a vitamin transmembrane transporter activity; is a azole transmembrane transporter activity; is a sulfur compound transmembrane transporter activity
Child terms with annotated genes: thiamine pyrophosphate transmembrane transporter activity (1)
